# RHOA-IT1

Organism: Homo sapiens
Source: Enrichr library lncHUB lncRNA Co-Expression
Set type: genes whose expression correlates most with the named gene across public RNA-seq samples
Resource: https://amp.pharm.mssm.edu/lnchub/

Genes (100):
SPDYE9, INO80D, FAM186B, AGO4, MYO1F, USP15, PEAK3, SPDYE5, DOCK5, NPIPB5, SPDYE6, DOCK8, RSKR, FLT3, AGO3, NCKAP1L, DNAH1, CLEC12A, SPDYE2B, SIRPB2, LRRC37A2, NPIPB9, POLG2, ZNF852, SPDYE2,
ABHD18, CEACAM4, ATP8B4, DENND3, CCNL1, TSSK4, NUTM2G, TEX52, ARRDC5, SPDYE21, ITGA4, ADGRE2, CCDC200, ARL17A, GAB3, ZMYM6, ZNF70, MACROH2A1, IRAK3, NKTR, GCNT7, SPDYE8, RASGRP4, RC3H1, SPN,
TSPAN32, LRRC37A, PLCB2, SRGN, ZNF207, INPP5D, ZNF808, TEC, BIN2, SPDYE16, DNHD1, WDFY2, CARD8, HELB, RASGRP2, CD33, MIS18BP1, CSF3R, C11orf21, NPIPB6, SPDYE1, PRAM1, KMT2D, ATG16L2, OGT,
EBLN2, HSH2D, S100Z, ARL17B, TMEM71, DOCK2, C16orf54, P2RX1, LINGO3, EVI2B, RGS18, TMPPE, PARVG, NFE2, RAB44, HACD4, RGL4, CNTRL, GAPT, RREB1, ZNF169, OCLM, NPIPB8, BTBD18, MPHOSPH9
